Organism: Homo sapiens
Source: miEAA, MNDR precursor

microRNAs (12):
- hsa-mir-203a
- hsa-mir-663a
- hsa-mir-124-2
- hsa-mir-451a
- hsa-mir-1972-1
- hsa-mir-664a
- hsa-mir-124-3
- hsa-mir-509-1
- hsa-mir-151a
- hsa-mir-486-1
- hsa-mir-1184-1
- hsa-mir-371a

microRNA set: Influenza Human
